# 1,4-dihydroxy-2-naphthoyl-CoA thioesterase activity

Organism: Dictyostelium discoideum
Source: Gene Ontology annotations
Aspect: molecular function
Evidence codes: IBA biological aspect of ancestor

Catalysis of the reaction 1,4-dihydroxy-2-naphthoyl-CoA + H2O = 1,4-dihydroxy-2-naphthoate + CoA + H+.

Genes annotated directly (1):
- DDB_G0290083 (phenylacetic acid degradation-related protein): enables, IBA

Identifier: GO:0061522
Parent terms: is a acyl-CoA hydrolase activity
